ndufaf1
Homo sapiens, Harmonizome dataset GeneRIF Biological Term Annotations

NADH dehydrogenase (ubiquinone) complex I, assembly factor 1. This gene encodes a complex I assembly factor protein. Complex I (NADH-ubiquinone oxidoreductase) catalyzes the transfer of electrons from NADH to ubiquinone (coenzyme Q) in the first step of the mitochondrial respiratory chain, resulting in the translocation of protons across the inner mitochondrial membrane. The encoded protein is required for assembly of complex I, and mutations in this gene are a cause of mitochondrial complex I deficiency. Alternatively spliced transcript variants have been observed for this gene, and a pseudogene of this gene is located on the long arm of chromosome 19. [provided by RefSeq, Dec 2011] (NCBI Entrez Gene Database, 51103)

Set type: biological term
Association: gene-biological term associations from literature-supported statements describing functions of genes
Measurement: association by literature curation

Genes (2):
ECSIT NDUFAF1
